TETRODOTOXIN
Homo sapiens, Harmonizome dataset DGIdb Drug Targets 2026

A quinazoline alkaloid that is a marine toxin isolated from fish such as puffer fish. It has been shown to exhibit potential neutotoxicity due to its ability to block voltage-gated sodium channels. (Chemical Entities of Biological Interest Ontology, CHEBI_9506)

Link: https://dgidb.org/results?searchType=drug&searchTerms=TETRODOTOXIN
Set type: drug
Association: protein-drug associations by data aggregation and curation
Measurement: association by data aggregation

Genes (10):
XK, SCN3A, SCN4A, SCN1A, SCN5A, SCN9A, SCN11A, SCN2A, SCN8A, SCN10A
